Organism: Homo sapiens
Source: Harmonizome dataset COMPARTMENTS Curated Protein Localization Evidence Scores (part 1 of 3)
Set type: cellular component
Association: protein-cellular component associations by integrating evidence from manual literature curation
Measurement: association by literature curation

Genes (8256):
NSRP1, SPPL3, OPA1, FBL, ITGA8, ITGA4, CHST2, CHST5, CHST4, CHST6, ITGAV, ITGAM, IGF2R, SLC36A1, ART1, ART3, CPEB4, CPEB3, CPEB2, ABAT, UPK2, CFH, CFI, CFD, CFB,
OPA3, AAAS, SIDT2, ABCE1, PRKAR2A, PRKAR2B, ITGA2B, PHACTR3, VMP1, NR1D2, TIMM44, RAD9A, ERGIC2, B3GAT3, B3GAT2, B3GAT1, SPG21, DLGAP5, C19orf12, OIP5, PTPN13, PTPN11, PTPN14, HLA-DQB1, HLA-DQB3,
CHMP7, CHMP5, HOXA13, HOXA11, HOXA10, TDG, JPT1, ENTPD6, MPDU1, GCNT1, GCNT2, LPCAT4, LPCAT2, LPCAT1, PDK3, PDK2, EBP, PDK4, LNPEP, SEC61A1, ALPL, PECR, DDIT3, VMO1, ATP5F1C,
NPC2, NPC1, RAB3GAP1, DAG1, ETHE1, KDM1A, BTG1, SRD5A3, GGA1, GGA3, GGA2, PSMB6, PSMB5, PSMB4, PSMB3, PSMB2, PSMB1, NPM2, NACC2, NACC1, BEX1, TMEM165, FOXN1, FOXN2, TAP1,
TAP2, MACROD2, MACROD1, SELENOF, KRR1, PIMREG, SYCE1, MB, DUX4L6, SLC18A2, SLC18A1, DUX4L9, PHAX, SUGCT, RAB33B, SLC17A5, SLC17A3, ITCH, CHMP4B, ZNF300, STS, HOXB13, SYT1, SYT4, SYT7,
FUBP3, FUBP1, IGKV1-17, SAP30, SYP, SMPD1, SMPD3, BRIP1, ENO1, ENO3, ANKFY1, MCL1, SORBS1, SORBS2, FBXO11, BCLAF1, CCDC78, H2BC26, MAP1S, ACSS1, LRRN4, AGXT, PCNA, ZBTB7B, DNPH1,
ILF3, ILF2, BOK, PPT1, LMX1B, TGS1, ANKS1B, ADAM10, ADAM15, HAGH, G3BP1, PCSK9, PCSK2, PCSK1, PCSK6, PCSK7, SAMSN1, FAM151A, PAXIP1, DCAF1, CDC34, PGLS, UNKL, CCNA2, DIAPH2,
VPS28, PPP1R13B, PPP1R13L, TMC5, LAMB1, LAMB2, ATP7A, ATP7B, MPHOSPH9, MPHOSPH8, MPHOSPH6, MGA, ADSS2, JPT2, ZW10, CPN2, NUP107, TESC, KRT31, KRT32, KRT35, KRT37, KRT36, TIMP1, CLINT1,
C4B, AHRR, NUCKS1, XRCC3, XRCC2, XRCC5, XRCC4, XRCC6, ELAC2, MACROH2A2, KCNA5, OPTN, BHMT, FTL, MCCC1, ACACB, PLA2G2A, BACC1, CYFIP1, CYFIP2, LHPP, REG1A, REG1B, IGKV2-30, HES1,
BCL9, BCL6, BCL3, BCL2, MTM1, SERPINB9, SERPINB8, SERPINB1, SERPINB6, ELP5, ELP4, ELP3, ELP2, SPRYD4, KLHDC3, ASXL1, ASXL2, SPATA18, CPLX2, HFE, GPR143, CITED1, HIRA, RIN3, WWOX,
MMS19, GLIPR2, POU4F1, POU4F3, LINC01547, ACTN2, ACTN1, BEX3, ACTN4, EZR, AMER1, RAB6A, RAB6B, RAB6C, DAOA, GDI2, TFAP4, SPDL1, SPART, HGSNAT, SERF2, NAT8, COX5A, COX5B, SLC35F6,
SUPV3L1, EAF1, EAF2, FOXF2, SYNCRIP, TYR, ALG2, ALG3, RTN1, RDM1, FECH, ADAP1, KLHL12, KLHL14, SLN, PHYH, NOTCH4, MEAF6, NOTCH2, NOTCH3, ZNF655, RAPGEF5, RAPGEF1, RAPGEF2, POC1A,
POC1B, SNRPD3, SNRPD2, SNRPD1, IFT43, GLDC, QPCT, PC, GPHRB, GPHRA, LGMN, EHMT1, ACTR3B, WDR12, WDR11, WDR19, KRT33B, PLOD3, APEH, NKX6-2, H6PD, SLC25A31, SLC25A32, POMT1, AIF1,
AGPS, STOM, LGALS12, PBLD, SSRP1, GPC1, MPHOSPH10, ORM1, ORM2, NSD2, NXF2B, ALDH3A2, EDC4, ANAPC1, ANAPC2, ANAPC5, ANAPC4, ANAPC7, PSMD10, EXOSC10, MYLK2, MOB4, EEF1A1, GCHFR, MNDA,
CEP43, CALY, CALR, CHPF, AGMO, RFFL, ZFHX3, RAB27A, RAB27B, CYP2D6, TRIM8, TRIM7, NUP62, SIPA1, SSX2IP, PPAN, DCXR, NFYC, NFYB, NFYA, SKIL, DPH3, SPAST, PAM, THRB,
THRA, TAF4B, FLRT2, TLE5, AEN, YBEY, PDHA2, PDHA1, ERCC6, MRPS17, CKMT2, FMR1, CALCOCO1, CALCOCO2, RGS2, CDK2AP1, MLYCD, MRPS9, MRPS6, MRPS5, IFI35, IFI30, FAT1, LSM6, AKR7A2,
AKR7A3, H1-6, H1-3, H1-4, H1-1, H1-5, H1-2, CAB39, CKMT1A, CKMT1B, DEFA1B, BCL2L11, BCL2L13, BCL2L12, GTF2H3, GTF2H2, GTF2H1, GTF2H4, ALDH1B1, SMARCC2, SMARCC1, BLOC1S6, BLOC1S1, NADK2, OCA2,
YBX1, YBX3, STIP1, NCOA2, NCOA3, NCOA6, NCOA5, RIF1, STARD3NL, SREK1, ERO1A, CDIP1, AP1S1, ERF, IDI1, IDI2, PGR, TRAIP, UBA52, DND1, NID2, NID1, FANCG, FANCE, FANCC,
FANCB, FANCA, FANCM, FANCL, CA5B, CA5A, HNRNPA3, HNRNPA1, HOXA7, HOXA6, HOXA5, HOXA4, HOXA3, HOXA2, HOXA1, IGLL5, HOXA9, B9D2, HSPD1, FUT2, ATP10A, ATP10B, ATP10D, TRABD2A, TYMS,
WWP2, WWP1, TPI1, PRTN3, CTSH, CTSK, CTSL, CTSO, CTSA, CTSB, CTSC, CTSD, CTSE, CTSF, CTSG, CTSZ, CTSS, AMMECR1, EMD, AFF4, AFF3, AFF2, UBA2, UBA1, PWP1,
PHF20, RPAIN, PNO1, GNS, RPAP2, JARID2, INSM1, TMEM33, POGZ, PEX11G, LYZ, LYN, IP6K2, NR5A1, NACA, GATAD1, PDGFC, TP63, MARS2, CRHBP, FERMT2, CRNKL1, USP6NL, USP10, USP11,
USP16, USP14, USP15, USP18, USP19, UBAC2, SUPT5H, RETN, CHCHD3, CHCHD6, CHCHD4, ZNF513, TMTC2, TSPYL2, VWF, SI, B4GALNT1, NUDC, DEFA3, DEFA1, GSTA5, GSTA1, GSTA2, GSTA3, DYNLT3,
STRAP, DMRT1, PROS1, AGAP2, GDPD3, BASP1, YWHAQ, YWHAH, YWHAB, YWHAG, YWHAE, FCRLB, CHST12, ROCK2, PLD6, PLD1, PLD3, RRP1, RRP8, ACSBG2, SCNN1A, TSLIG3B, ZNF750, SMIM14, HACE1,
DBR1, PPIE, PPID, PPIC, PPIB, PPIA, FGF1, DCPS, PTHLH, DCP2, ATF6B, TDP2, PIP, PIR, AMT, RBM27, RBM25, RBM22, EPHA5, EPHA3, ARL1, ARL3, ARL2, ARL6, ZC3H12D,
TF, MLXIPL, CYP3A5, SRSF11, SRSF10, IGKV3-11, ZFYVE21, TPCN1, ARL13B, TICRR, RIPPLY3, KNTC1, BROX, MXRA8, MOB1B, TRAK1, ITGB1, ITGB3, ITGB5, AICDA, RAN, FGG, FGA, FGB, ALDH5A1,
TEFM, CEL, MAOB, MAOA, NEIL1, NEIL3, HNRNPR, AHI1, C1QBP, HNRNPL, RCE1, ABCB1, ABCB7, ABCB6, ABCB4, ABCB9, GOLGB1, PMAIP1, SNRNP200, GADD45A, GADD45B, GADD45G, MAML2, MAML3, MAML1,
HERC1, HERC3, HERC2, MKNK2, MKNK1, LRP2, LRP6, HLA-DOA, HLA-DOB, STIM1, STIM2, ANTXR2, C8A, C8B, C8G, TEAD3, TEAD2, TEAD1, CAMLG, TEAD4, PTPN22, PTPN23, PLEKHF2, CHIT1, SERPINI1,
SERPINI2, YY1AP1, TOM1L2, MAPT, HLA-DQA1, HK2, HK1, MSRA, SUPT4H1, TBX1, EED, MAPKAPK5, MAPKAPK2, PDHX, PDHB, SAMD8, LRRC15, FAM111A, SGF29, DROSHA, TTC21B, XBP1, PEF1, AP5Z1, ARFRP1,
KDM2B, PRPH, PSMG1, FOXM1, GDAP2, GDAP1, FAHD1, CDCA7, CDCA8, RSF1, MUC4, RELA, HDGF, CRISPLD2, CRISPLD1, KLK2, KLK3, KLK5, KLK6, KLK7, COPS8, COPS2, COPS3, COPS6, COPS4,
COPS5, FDFT1, CYP27A1, DDRGK1, FAM168B, NOAZFP, TEX10, UGDH, CYP24A1, ZNF33A, PATL1, MAD2L2, MAD2L1, GALNS, ENO2, DYNLL1, PRDM5, GPS1, GPS2, GLO1, TTC19, EGR2, EGR1, ZEB1, OBSL1,
KIF16B, CATIP, COL1A2, WAPL, CEMIP, LACRT, AADAC, COL6A1, WBP4, KLK11, MORF4, PCM1, MAD2L1P1, LRRK2, TGFB1I1, MRPL11, MRPL12, MRPL13, MRPL18, MRPL19, KDSR, RNF126, RTRAF, NBN, NFKB1,
NFKB2, RAB40AL, SIAH1, SIAH2, PHLPP1, EMILIN1, P2RX4, RMDN3, CALB1, DENND1A, DIS3, BAP1, TUT4, ADARB2, BPNT2, ADARB1, CHKB, DST, HOPX, CAPZA2, CAPZA1, CPVL, RGCC, NFATC2, AP2B1,
GFER, PCDH12, ALKBH8, VPS53, ALKBH7, ALKBH3, ALKBH1, THAP1, SNW1, NRIP1, VTI1A, VTI1B, CHI3L1, RBAK, TEKT1, TEKT2, FOS, SAFB2, SEC14L3, SEC14L2, UPF1, UPF2, KRT6C, KRT6A, COMP,
COMT, IL15, PINX1, VPS26C, AEBP2, LTA4H, ZDHHC21, ISL1, AKR1B1, DNTT, ZNF148, DSC2, DSC1, MAGOH, SOD2, SOD3, SOD1, VWA1, ISLR, TYSND1, INO80, NUP153, NUP155, MAPK3, MAPK1,
BCOR, CREB3L2, SERPINA2, SERPINA3, SERPINA4, SERPINA5, SERPINA6, FOXRED2, PPIAL4A, CTC1, ANP32E, ANP32B, ANP32A, CTCF, RASGRP1, HSCB, HCK, ZNF425, ZNF423, NEDD9, P2RY11, SFR1, RUBCN, DDHD2, RBMY1J,
DAB2, RAB5A, RAB5C, RAB5B, RAB29, OSCAR, CSRNP2, COX6C, BUB1, NUPR1, NASP, OGT, TMEM138, FOXE1, FOXE3, SLC35H1, SLC35C1, CRHR1, CDYL, TCP10L, TECPR1, CDY1, COQ4, FCHO2, SKI,
PHF8, PHF6, PHF2, PHF1, RPS27, RPS25, ATRX, CHMP1A, TMBIM4, TMBIM1, GLG1, NOSIP, ENTPD4, ENTPD2, SNAPC3, SNAPC2, SNAPC1, SNAPC5, SNAPC4, PROCR, ODF2, STAMBP, VHL, UBE2G2, CIAO2B,
CEBPZ, SGPL1, APBB1, APBB3, WDR5, WDR4, SMR3B, COX6A1, COX6A2, POU2AF1, XRRA1, SNX33, CHRAC1, RNASET2, CCNDBP1, NUS1, ATP6V1E1, HSD17B8, PRMT2, HSD17B4, ZNF219, PARD3, PSKH1, PEBP1, PEBP4,
HTATIP2, SLC29A3, SARM1, RFC1, CBX8, CBX7, CBX6, CBX5, CBX4, CBX3, CBX2, CBX1, ACADSB, SHOC2, ERCC8, ERCC1, ERCC2, ERCC3, ERCC4, ERCC5, MRPS16, MRPS15, MRPS14, MRPS12, MRPS10,
CD248, PRIMPOL, SNURF, SSR1, SSR2, SSR3, SSR4, CASP8AP2, APOC3, USB1, POU6F1, B9D1, HM13, PGK2, PGK1, OXA1L, SLC12A4, DPM3, DPM2, DPM1, CDH11, CDH13, CDH15, CREG1, CDH16,
NIPBL, CKAP4, BCL2L1, FAM193B, MEFV, PCMT1, CPA3, OS9, NPHS2, ARG2, ABL1, TMED7, TMED5, TMED3, TMED2, TMED1, BAIAP2L2, BAIAP2L1, HNRNPU, TMED9, HNRNPK, FASN, HNRNPM, HNRNPC, HNRNPD,
HNRNPF, TADA1, TADA3, CD55, CD59, SRP54, KDM8, SRA1, SPATA2, H4C3, H4C2, H4C1, H4C6, H4C5, H4C4, H4C12, H4C11, H4C9, H4C8, H4C13, PTRH2, HIPK2, GTF3C1, MFSD12, GTF3C5,
GTF3C4, GAR1, ATAD1, TCIRG1, MTIF2, FAM20B, EEA1, FXN, AHCTF1, ARL2BP, RINT1, SH3BGRL, PINK1, CAMTA2, RPS6KB1, RPS6KB2, ISY1, XAB2, ST6GAL1, OTUB1, ERO1B, DCAF7, DCAF6, DCAF8, POLR3F,
POLR3G, POLR3D, POLR3E, POLR3B, POLR3C, POLR3A, POLR3H, HOXD8, HOXD9, HOXD4, HOXD1, HOXD3, MTPAP, FBP2, HSPG2, FOXJ2, LARGE1, CDK11A, SCRN1, TNP2, TNP1, HMGCS2, HPX, CALHM1, HPN,
FBP1, DELE1, URI1, EEF1G, ADAM9, RPL5, RPL3, FEN1, SCX, ITM2C, BRWD1, IGFALS, PRM1, PRM2, HOOK3, SEBOX, MIEF1, MIEF2, TBC1D10A, IGHG4, IGHG1, IGHG2, IGHG3, BPIFB2, WDR41,
WDR44, WDR48, JAK2, NMRAL1, PRKDC, ACO1, WFDC2, TMEM67, MCAT, EMX1, PRKD1, PRKD2, PHETA2, PHETA1, ITM2B, KLF6, KLF4, KLF1, KLF9, TWNK, REST, POU1F1, PHF21A, VPS25, ZNF540,
RARA, RARB, PHGDH, PTGES3, SYF2, CCAR2, F12, MRPS18A, MRPS18B, MRPS18C, MTREX, LCN2, VPS52, DNAJC13, DNAJC10, DNAJC19, EDF1, SCML2, NRM, NRL, NUP214, TPGS1, EVX1, EVX2, ECH1,
CDHR2, CDHR5, RAB22A, SALL4, SALL1, CYP1A1, CYP1A2, FIS1, ZMIZ2, CYP2A6, PCP4, DHX16, DHX15, LEPROT, DGCR8, RHOT1, RHOT2, NOX5, GLOD4, GCH1, QDPR, TBC1D14, HSPA1B, HSPA1A, ELP1,
ZBED4, CACTIN, DKC1, PTGIS, CLTCL1, HSPA13, MXI1, PDE2A, SCFD1, GCOM1, MEN1, OTUD7B, CRTAC1, AHR, TADA2A, KIF7, AP3M1, CNOT12, LAPTM4A, DHFR2, ESYT1, ESYT2, ESYT3, CXCR2, CXCR4,
MPLKIP, GPBP1, UHRF1, MTHFD2, DSCC1, PRSS8, RB1, MAT2B, KNL1, PXMP4, CYP2C18, NUDT16, FAM50A, AQP2, AQP9, MPV17L, ACTC1, DSN1, RACK1, SPANXC, FHL2, FHL1, FTH1, PAWR, RAD51D,
RAD51C, RAD51B, GATAD2A, ARL4A, DNA2, SPOP, TP53BP1, TP53BP2, GLRX2, S100A11, S100A13, S100A12, S100A16, CACNA2D1, GRK5, TNXB, SERPINB10, BSCL2, GSTT2B, SYNE1, SYNE2, SYNE3, CAMKMT, OTC, AVL9,
UBQLN2, UBQLN4, DAPK3, DAPK2, ULK1, ZFPL1, WHR1, KRT38, STK11, GRB14, BMAL1, ARNT2, ZNRF2, MYBBP1A, FLNA, TESPA1, SAP30BP, NACA3P, RPGRIP1L, COPS7B, COPS7A, NAF1, KDM7A, CERKL, PLBD2,
CEP350, TUBB, HDAC1, HDAC3, HDAC2, HDAC5, HDAC4, HDAC7, HDAC6, HDAC9, HDAC8, CDT1, POLD4, CST6, CMC2, CEBPB, CEBPG, CEBPE, ATP2C1, TFB2M, GP5, GP6, GP2, MAN1A1, MAN1A2,
ATIC, HDAC11, HDAC10, IKBKG, ZBP1, MGME1, ACSF3, MAN2A1, RARG, RBFOX1, SLURP1, RSL1D1, POLE3, SYN3, RAP1GAP, MALT1, COL18A1, DNAH17, PTTG1IP, UBE2L3, STT3B, STT3A, RGS17, PLAU, PLAA,
ESRP1, HIF3A, ZNF703, ZC3H14, DHX8, DHX9, NUP98, XPC, NUP93, B2M, PSAP, NSL1, DENND4B, SWAP70, PHLDA1, TRERF1, LRPAP1, SMAD5, SMAD6, SMAD7, SMAD1, SMAD2, SMAD3, PLRG1, FYCO1,
TCEA2, TCEA1, LEO1, MGRN1, RBMXL1, PNP, PNN, MR1, SHOX2, CHFR, RFX5, APP, RFX1, APC, IGFBP2, IGFBP3, IGFBP7, CYP2R1, CYP8B1, MECOM, CLIC4, CLIC5, CLIC2, CLIC3, CLIC1,
PUM3, CTCFL, CDC5L, SBDS, AP2A1, NSUN2, NSUN4, PAGR1, BRD8, BRD4, BRD7, BRD1, SEH1L, MPIG6B, PPIAL4C, AKIRIN2, AKIRIN1, ASAP2, OCRL, WASHC4, CALCRL, ANKLE2, SRRM1, SRRM2, ARHGAP21,
RSAD2, IGLV1-51, ABCG1, ABCG2, PLSCR1, SLA2, PKD2, ZNF138, PRKACA, PRKACB, ZBTB35, ZNF134, ZNF135, PPAN-P2RY11, NUP160, GNA14, GNA13, GNA11, MFGE8, OGDH, SEMG1, SEMG2, GTF2F1, TMEM132A, PEG10,
NAIF1, H3-5, H3-3B, H3-3A, MAU2, CUX1, CUX2, CSNK1A1, RAP1A, LDLR, ACRV1, MYF5, MYF6, GFI1B, MYOD1, BIN1, SULF2, SULF1, RND3, MAGEA2B, ICMT, ATP6V0A4, ATP6V0A1, ATP6V0A2, ATP5F1A,
CITED2, NPAT, ACOX2, ACOX3, ACOX1, NANS, ENDOG, LMNA, BDH2, BDH1, SPG11, FLVCR1, FOXH1, STAT6, COIL, KRT3, KRT2, KRT1, KRT7, KRT9, KRT8, MOGS, RUNX1T1, SPTBN5, SPTBN4,
TFAP2A, TFAP2C, TFAP2B, MRPL39, SAMHD1, CRABP2, RPA4, RPA1, RPA3, RPA2, CHMP2B, CHMP2A, RREB1, TP53AIP1, PHC1, PHC3, PHC2, PRF1, H2AZ2, H2AX, MACROH2A1, H2AZ1, PEDS1-UBE2V1, H2AJ, NMD3,
BAIAP2, FOXP1, MSL2, POLDIP3, GP1BA, ALDH18A1, NUP85, GLB1, PYCARD, DUSP21, DUSP23, DUSP26, YAF2, EDIL3, ZGPAT, UBE2D2, UBE2D3, SAP130, APOD, APOE, APOB, APOH, CABP7, CABP2, CABP1,
ALAS1, ALAS2, CDCA7L, MORC3, RAI1, LGALS3BP, TTBK2, ACBD5, HYLS1, DFFA, DFFB, MRPL43, MRPL42, MRPL47, MRPL46, MRPL44, MRPL49, MRPL48, NGB, UNC93B1, NEK6, NEK7, NEK2, NEK3, CCSAP,
G0S2, CCDC6, NDFIP2, HP, PYHIN1, ECE2, ECE1, AURKB, AURKC, ACADVL, CAV2, CAV3, AXL, CAV1, SARNP, SKAP1, LMNB2, LMNB1, MRPS28, MRPS26, MRPS27, MRPS24, MRPS25, MRPS22, MRPS23,
MRPS21, PMP2, JMJD6, JMJD7, ZHX2, ZHX3, ZHX1, APPL1, APPL2, MEMO1, SIGMAR1, ZNHIT1, TTYH3, STK11IP, NFS1, DES, DEK, GBA2, TBPL2, TBPL1, ACE, ATP5PF, ATP5ME, ATP5PD, ATP5PO,
ME3, ME2, ATP5F1B, ATP5F1E, ATP5F1D, CLPX, CLPP, NHERF2, NHERF1, CLP1, CPM, CPE, CPQ, CYP46A1, LMTK2, KRT14, KRT13, KRT10, KRT18, MIA3, ACAA2, ACAA1, ARIH2, SUFU, PLA2G4B,
PLA2G4A, CMTM8, NDUFA11, NDUFA12, NDUFA13, ALDH1L2, ALDH1L1, GNG7, GNG4, DIABLO, UGT3A1, SMARCE1, SERPIND1, CLK1, CLK2, CLK3, ONECUT2, ONECUT1, MTOR, OMD, HIP1, CTNS, CIDEC, HSF1, HSF4,
PRP4K, RORC, RORA, ZNF473, UNC119B, B4GALT1, B4GALT3, B4GALT2, B4GALT5, B4GALT4, B4GALT7, TRRAP, SULT2B1, PPP2R1B, ZMYND11, HSPB7, HSPB2, HSPB3, HSPB1, HSPB8, HSPB9, PBXIP1, LIG4, LIG1, LIG3,
CSPG4, CSPG5, ZKSCAN1, ZKSCAN3, ZKSCAN5, PEDS1, SCGB1A1, TAF7, TAF6, TAF5, TAF4, TAF3, TAF2, TAF1, HMOX1, TAF9, HMOX2, ALAD, FOSB, PSMA3, PDCD4, TCF21, PRUNE1, ARFGEF1, ARFGEF2,
KARS1, RAB39B, FIGLA, SEC22B, ELANE, PDCD10, PDCD11, IGKC, ATP5IF1, PRNP, TMEM59, ZNF675, ACLY, MGST2, MGST1, PRSS50, MPV17, LIN28A, SNRPB2, VAPB, VAPA, FOXO1, ARL15, KIF4A, DMTN,
CBLIF, ACTR1B, ACTR1A, WDR74, WDR77, PRPF8, PRPF3, PRPF4, PRPF6, CD177, PCF11, ZWINT, DMBT1, PMEPA1, CREM, PDGFRB, QSOX1, SMNDC1, BABAM1, AGRP, AGRN, RABL6, RUFY1, ACSM1, NDC1,
TRIM28, TRIM24, TRIM27, TRIM21, TRIM22, GNPAT, GSAP, BAG1, BAG6, BAG4, ZNF385B, TMPO, NAP1L4, KANK2, KANK1, CANX, SSU72, MTRFR, GTF3A, AGO2, MAPK14, MAPK12, CYP2B6, AMFR, USO1,
LPXN, ESCO1, NUP43, TARBP2, DYNLT4, PSPC1, PTPA, PTGDS, TBC1D20, TBC1D25, FUNDC1, C1RL, WDFY3, WDFY1, MECR, SLC27A5, SLC27A4, SLC27A2, AK9, AK2, TBCC, ALOX5AP, MME, ALOX15B, SLC24A5,
ENDOD1, IMPDH1, EXOSC8, EXOSC9, BCKDK, EXOSC2, EXOSC3, EXOSC1, EXOSC4, EXOSC5, TULP3, DISC1, INCENP, NOC2L, IFI16, LRRFIP1, TFIP11, SUN2, SUN1, H3C2, H3C3, H3C1, H3C7, H3C8, H3C4,
H3C6, H3C12, H3C10, H3C11, ACKR1, ACKR3, GPER1, OMA1, PCYT1B, PRRX1, USP22, ERP29, ARHGEF2, ADIRF, RHBG, MTG2, MTG1, MAEA, RBSN, MAEL, UFM1, TXNL4A, FBLL1, POU3F3, POU3F2,
POU3F1, POU3F4, AHCY, SP100, PARG, EPX, PARN, PARL, DDX5, DDX1, ZNF217, IPO7, IPO5, RAB8B, RAB8A, SCPEP1, STOX1, GABPB2, NIFK, GABPB1, PAQR3, NME2P1, FADS1, SIL1, ACAD10,
ACAD11, PLOD2, CMPK1, PLOD1, RAD21, ALDH6A1, PIK3C2A, LST1, USP17L2, ACTR3C, TST, PPEF2, AP1S2, AP1S3, KAZN, POTEJ, POTEI, POTEF, DCSTAMP, FUT7, FUT6, FUT5, FUT4, FUT3, FUT1,
FUT9, FUT8, ATP5MF, SF1, DDX39B, DDX39A, PEX11A, PEX11B, PAFAH1B1, SFN, ACTB, STARD13, MT1X, STARD9, MT1E, MT1F, MT1G, NOP58, ETS2, ETS1, MGAT1, MGAT2, MGAT3, MGAT5, MMP9,
MMP7, MMP2, GNPTAB, CBFA2T3, CBFA2T2, IRF2BP2, IRF2BPL, USP30, USP31, USP32, USP33, SHMT2, SHMT1, LDLRAD4, SUPT7L, JUN, WARS1, RHBDF1, CTNND1, ATL3, ATL2, ATL1, SLC5A5, PIN1, PIN4,
SMOX, NPAS4, NPAS2, SNRNP40, PURA, MAN2B2, MAN2B1, FSTL3, FSTL1, NUF2, IGHMBP2, GSK3B, UBD, MSTO1, UBB, UBC, ZBTB1, AKR1A1, MED30, CASC3, H2AC25, HSP90AB2P, FGF13, FGF12, FGF10,
VCAM1, CYP2C19, TFAM, TMX1, DAZAP2, MLC1, VAC14, APRT, GEMIN7, RAD1, ZC3H8, ZC3H3, CYP2J2, XIAP, NUP88, UBIAD1, AQP1, ERAL1, APOL2, NOS2, NOS3, LCP1, GCM1, GCM2, SMAGP,
XYLT1, OGA, PKM, H3-4, NAPRT, MMUT, MXD1, MED23, ATP6V0B, ATP6V0C, LAMP5, LAMP3, LAMP2, LAMP1, NAT14, DUT, NAT10, ALDH2, UQCR11, RPRD1A, RPRD1B, ASAH1, ZNF66, CETP, MIPOL1,
NCAPG, NONO, PARP4, TRPM8, TRPM4, PARP1, FAN1, TFDP3, TFDP2, TFDP1, BCAS2, BCAS3, BCAS1, PABPC1L, CD81, CD86, BNIP3L, LIMK2, LIMK1, PTBP1, MYG1, PIK3R4, RTN4RL1, RTN4RL2, TICAM2,
REEP1, REEP4, CECR2, FER, FES, MAPK8IP1, SEC31B, SEC31A, ANKRD2, LONP2, LONP1, DLG1, RCC1, RCC2, FHIT, SQLE, SPTLC2, SPTLC3, SPTLC1, ABCD1, ABCD3, ABCD2, ABCD4, GRAP2, NUP133,
NDUFAF5, NDUFAF4, NDUFAF7, NDUFAF6, NDUFAF1, NDUFAF3, CHAF1B, TIMM50, HLA-DMA, SYTL4, SYTL1, SYTL2, VOPP1, MAVS, IFT38, FOXP3, MSL3, MYCN, TKT, TK2, MSLN, CIB1, EVC, MFN2, SVIL,
CYP7B1, CFAP298, UQCRQ, UQCRH, UQCRB, ATP6V0D2, ATP6V0D1, FLCN, THEM5, THEM4, PTPN2, PTPN1, PTPN6, ARRB2, ARRB1, GPNMB, PSMA2, AKAP8L, PSMA1, PSMA7, PSMA5, PSMA8, GPAT4, AGPAT3, GPAT3,
FOXO3, FOXO4, HTR4, UBR5, UBR4, CCNY, CCNF, CCNH, MEGF8, CDC25C, A1CF, PIAS2, PIAS3, PIAS1, PIAS4, GSTP1, AP4M1, SDHA, SDHC, SDHB, SDHD, CYP3A43, SMG7, SMG1, SLC66A1,
ADRA1A, ADRA1B, CAPZB, RTL10, GLMP, TOMM5, GSTO1, SKIC3, TTC38, NELL1, HMGB2, HMGB1, CHP2, GEMIN8, GEMIN6, GEMIN4, GEMIN5, MCRS1, KIF18A, KIF18B, TGM2, TGM4, SLX1A, EIF3E, NOL11,
BARD1, TUBD1, RALY, RALB, RALA, DNAJB6, SGSH, GLRA1, RNF146, GRSF1, PADI4, SAE1, ATP6V1C2, ATP6V1C1, INPP5B, INPP5E, INPP5K, CNST, VPS37D, VPS37C, VPS37B, VPS37A, GUCA2B, COL12A1, RBM8A,
TTF1, CBR4, CBR1, ANXA1, ANXA3, ANXA2, ANXA5, ANXA4, ANXA7, ANXA6, POU5F1, M6PR, SSX2, MRGBP, CPT2, PYGB, PYGL, PYGM, PMS2, MIS12, NXF5, NXF1, NXF2, NXF3, FAF1,
FAF2, PGM1, PGM2, CDC27, CDC26, HOXD12, HOXD13, HOXD10, SHBG, STRADB, BCAP31, VPS35, VPS36, VPS39, KCTD1, KCTD5, USPL1, NEDD4L, UPF3A, ZFYVE16, THY1, ANGPTL6, ANGPTL2, MMP14, CDAN1,
GPRC5A, GPRC5C, CPOX, ALG10, ALG12, BANF2, AHSG, PFN1, IL37, IL33, HMBOX1, COX14, CAMK2N2, HYOU1, AMACR, AZU1, ERAP1, GATM, GATB, GATC, EGLN3, EGLN2, EGLN1, DNAH1, DNAH7,
DNAH5, DNAH8, DNAH9, GNB4, GNB1, GNB3, GNB2, GTF2A1, GTF2A2, IGKV2-28, IL18BP, RPE, RP1, RP2, CSTF1, CSTF3, CSTF2, BPTF, SYMPK, TNMD, SOX30, SERPINC1, CLN5, CLN3, CLN8,
RBX1, HRAS, DTNBP1, CDC14C, CDC14B, CDC14A, UCHL5, PRELID1, PPP6R3, FLNB, SETD1A, SETD1B, SIAE, LETM1, PXDN, LANCL2, LANCL1, NPEPPS, RAB7A, EFEMP1, EFEMP2, HNRNPH1, HNRNPH3, HNRNPH2, HNRNPUL1,
TXN, TXK, WARS2, MYOZ1, WRN, TCF12, RPRD2, ANPEP, KLHL20, POLE, POLB, POLL, GGH, PGAP6, TMEM8B, CDC23, SGMS2, SGMS1, PRC1, HOXD11, ZNF644, CREB3, PRCC, ZNF398, PRCP,
ZNF395, ZNF396, ZNF397, NUDT21, SPIN1, IFT52, LPP, DDAH1, DDAH2, GLE1, GALNT7, GALNT1, KIF14, KIF12, PSEN2, PSEN1, ASCL2, ASCL3, NAGLU, ASCL1, IGF2BP2, ZFP36, LOXL2, LOXL3, RANBP17,
SELENBP1, LAS1L, SLC25A22, SLC25A21, SLC25A26, SLC25A27, SLC25A24, COPB1, COPB2, MKS1, MAGEC2, POFUT2, POFUT1, SNX17, SNX16, SNX13, SNX12, SNX11, SNX10, SNX18, ICAM1, CTDSP1, P3H2, NEUROD1, GPD2,
MICU2, MICU1, NRG1, NUMB, RBM15B, PXK, SPINT1, MSRB3, YEATS4, STAG2, STAG1, STN1, HMGA2, HAX1, UPF3B, CLASP2, CLASP1, NELFB, NELFA, NELFE, CLEC2D, HACL1, APOA1, XPO1, XPO7,
XPO6, XPOT, GIT2, SESN1, SPARC, NFRKB, NFX1, MSL1, SLIT3, NOLC1, ANKRD30A, CIRBP, DPY30, DBI, DBH, MANBA, DBP, TAF5L, DBT, MED1, MED6, MED4, MED8, MNX1, TDRP,
TCF4, TCF7, TCF3, PPP5C, MDN1, UTP18, PRG2, PRDX6, PRDX5, PRDX3, PRDX2, PRDX1, AP3S2, AP3S1, PITX2, PITX1, AXIN2, AXIN1, MMRN2, CSTB, CD38, ZFX, IFI27, TOPORS, ORMDL2,
ORMDL3, ORMDL1, ACADS, KAT2B, KAT2A, SEC16B, ACADL, ACADM, NFE2, ACAD9, UEVLD, PLCE1, DEF6, GALT, SORD, GALC, CSNK2B, FCGR3A, FCGR3B, ALDH1A1, ALDH1A3, EYA1, EYA3, EYA2, SMARCB1,
PIEZO1, CEBPD, MAFK, MAFA, MAFF, RBP4, MAF1, CHTF8, TSC2, GPRC5B, RCN2, RCN1, FAT4, RHOJ, RHOB, RHOG, CIRSR, SMC4, OGFOD1, RASGRF2, NCS1, PRPF19, TRAF3, TRAF4, TRAF6,
ESD, METTL14, NPR3, PABPN1, NRSN1, POLR1C, POLE2, GRM6, HOXB8, HOXB9, HOXB2, HOXB3, HOXB1, HOXB6, HOXB7, HOXB4, HOXB5, DYRK3, DYRK2, NR2F6, NR2F1, NR2F2, ELL3, ELL2, CEP41,
RUMY1, HSPE1, GK, TWIST1, TWIST2, DHTKD1, DHRS9, DHRS4, DHRS2, NABP2, NABP1, TPR, HRK, SNAI2, HRG, SNAI1, HRC, ECHS1, EN1, EN2, TOR2A, CYP4B1, FLT4, FLT1, SET,
PRKX, FEM1B, PPP4R2, TMED10, DEAF1, MAP3K5, KMT5A, SETD6, DZIP1, IGHA2, IGHA1, RRM2B, TP53, CTDNEP1, MASTL, RBFOX2, TLN1, POLE4, NTMT1, PROM2, FBXL4, MUM1, PITRM1, RNASE1, RNASE2,
TOMM20, FAM161A, TOP2B, TOP2A, SDAD1, ECPAS, FGF2, ABRAXAS2, SNRNP70, NKD2, NUMA1, DGKZ, IDH3B, DGKQ, VKORC1L1, DGKH, DGKI, DGKD, TXNDC17, TXNDC12, DDX54, CNDP2, GADD45GIP1, BLOC1S5, VEGFA,
BLOC1S3, BLOC1S2, EMC9, EMC8, FLOT1, FLOT2, EMC3, EMC2, EMC1, EMC7, EMC6, EMC4, DNAH2, PLA2G15, AARS2, FOLH1, APPBP2, MEAK7, COTL1, CENPO, CENPN, CENPM, CENPK, CENPI, CENPH,
CENPF, CENPW, CENPV, CENPU, CENPT, DHX38, DHX30, DHX33, DHX35, EZH1, EZH2, ATAD3A, NR4A2, NR4A3, NR4A1, NDUFB9, NDUFB8, NDUFB7, NDUFB6, NDUFB5, NDUFB4, NDUFB3, NDUFB2, NDUFB1, DNAH11,
STAP1, PHB1, ATRAID, KANSL3, KANSL2, KANSL1, CDK5R1, RBM39, EPHB1, MCMBP, EPHB4, TP53INP1, TP53INP2, ANG, ZNF35, CARD19, UGGT1, DCLRE1B, LYPLA1, SPAG9, P4HB, POFUT3, HIRIP3, C6orf89, GAD1,
GOPC, STEAP3, STEAP2, STEAP4, UBASH3A, WHAMM, GABARAP, SPTSSA, SPTSSB, SLC22A4, PRDM2, HIC2, CLN6, RXRA, RXRB, ABCA7, ABCA2, ABCA3, CIZ1, NBEAL2, SPON2, SCN8A, ZC4H2, NCK1, TSNAX,
MRM2, DERL1, DERL2, DERL3, IBTK, CLVS2, IGLC1, IGLC3, ITIH1, ITIH3, ITIH2, ITIH4, CHPT1, GMPPA, RAD51, RAD50, RNF38, RNF34, MZF1, TPPP, INTS3, TPP1, MYL6, PALS1, FAM110C,
SNTG1, YME1L1, GORASP2, FNDC3A, SURF4, CORO2A, SPACA7, SPACA3, STK35, STK36, STK38, PHF5A, DNAH3, CYP7A1, CRYAA, GSTT2, MAP2K2, MAP2K1, SCAP, MINK1, ATP5MC3, ATP5MC2, PSMF1, TBXT, CSNK2A2

Set: membrane-bounded organelle
Organized structure of distinctive morphology and function, bounded by a single or double lipid bilayer membrane. Includes the nucleus, mitochondria, plastids, vacuoles, and vesicles. Excludes the plasma membrane. (Gene Ontology, GO_0043227)
